# positive regulation of mast cell proliferation

Organism: Bos taurus
Source: Gene Ontology annotations
Aspect: biological process
Evidence codes: IEA electronic annotation

Any process that activates or increases the rate or extent of mast cell proliferation.

Genes annotated directly (1):
- LYN (LYN proto-oncogene, Src family tyrosine kinase): involved in, IEA

Identifier: GO:0070668
Synonyms: up regulation of mast cell proliferation; up-regulation of mast cell proliferation; upregulation of mast cell proliferation
Parent terms: is a positive regulation of leukocyte proliferation; is a regulation of mast cell proliferation
Regulates: positively regulates mast cell proliferation
